Aqueductal Stenosis
Homo sapiens, Harmonizome dataset DisGeNET Gene-Disease Associations

Stenosis of the cerebral aqueduct (also known as the mesencephalic duct, aqueductus mesencephali, or aqueduct of Sylvius), which connects the third cerebral ventricle in the diencephalon to the fourth ventricle, which is between the pons and cerebellum. (Human Phenotype Ontology, HP_0002410)

Link: https://www.disgenet.org/browser/0/1/0/C2936786
Set type: disease
Association: gene-disease associations curated from genetic association studies
Measurement: genetic association by data aggregation from genome-wide association and other genetic association studies

Genes (33):
FANCB, HYDIN, OSGEP, MTOR, ARHGAP24, PPP2R1A, LAMC2, CCDC88C, TSPAN31, NUP107, CRB2, NANS, SLC12A6, NUP133, SF3B4, WDR4, LAGE3, CCND2, TP73, MYH10, TPRKB, FGFR1, TP53RK, IFT122, CSF2,
FGFR2, SIN3A, NF1, CRPPA, SEMA3E, CHD7, L1CAM, WDR73
